Zbtb17 (zinc finger and BTB domain containing 17)
Mus musculus, DoRothEA, low-confidence levels D and E

Confidence scale: A (highest, curated) to E (lowest, predicted from motifs or co-expression)

Confidence E, negative mode of regulation (1):
- Cdkn1a (cyclin dependent kinase inhibitor 1A)

Confidence E, positive mode of regulation (1161):
1700016H13Rik, 2010003K11Rik, 2310061I04Rik, 2900026A02Rik, 9430015G10Rik, A4galt, Aarsd1, Abcd4, Abhd17a, Acadvl, Acap3, Acat1, Acd, Acin1, Acsf3, Acsl3, Actn1, Actr1b, Actr5, Acvr2b, Adam8, Adat3, Adck1, Adgrg3, Adh5,
Adprs, Afdn, Aff1, Afmid, Agap3, Ager, Ago2, Agpat4, Aip, Akap8l, Akt2, Aldh6a1, Aldh7a1, Alkal2, Alkbh5, Alox12b, Ampd2, Anapc2, Ank1, Ankib1, Ankle2, Ankrd10, Ankrd13b, Ankrd13d, Anks3,
Ano7, Ap1g2, Ap3d1, Ap4m1, Ap5z1, Apba3, Apoa2, Araf, Arap3, Arfgap1, Arfip2, Arfrp1, Arhgap17, Arhgef1, Arhgef17, Arhgef2, Arid1a, Arid3a, Arid5a, Arl6ip1, Arl6ip4, Arl6ip5, Arpc4, Arrdc1, Arsa,
Asah1, Asb6, Asgr1, Asic1, Asns, Aspscr1, Asxl1, Atad3a, Atf1, Atf4, Atg4b, Atg4d, Atn1, Atp13a1, Atp2b3, Atp5f1d, Atp6ap2, Atp8b2, Atpaf2, Atxn2, Atxn2l, Atxn7l2, Aup1, Axin1, B3gat1,
B3gat3, B4galt3, Bacc1, Bag3, Bag6, Banp, Bap1, Bax, Baz2b, Bcar1, Bcat1, Bcl2l12, Bdnf, Bicra, Bin1, Bin3, Bmi1, Bmp1, Bnc1, Bop1, Braf, Brd4, Brd9, Brf1, Bricd5,
Brms1, Brwd1, Bsg, Btbd2, Btg4, Bud23, C030006K11Rik, Cabin1, Cachd1, Cacnb3, Cactin, Camta2, Capn10, Capn15, Capzb, Card19, Cars2, Casq1, Cbx3, Cc2d1a, Cc2d1b, Ccar2, Ccdc12, Ccdc124, Ccdc137,
Ccdc149, Ccdc22, Ccdc3, Ccdc57, Ccdc88b, Ccdc9, Cchcr1, Ccm2, Ccnl2, Cd164, Cd200, Cd276, Cd2bp2, Cd320, Cdc34, Cdc34b, Cdc37, Cdk10, Cdk11b, Cdk16, Cdk5rap1, Cdk5rap3, Cdk9, Cdkn2b, Ceacam19,
Cecr2, Cend1, Cenpt, Cep131, Cep164, Cers4, Cers5, Cfap298, Cfap410, Cherp, Chfr, Chmp1a, Chp1, Chrd, Chtf18, Ciao2b, Ciao3, Cimap1b, Clasrp, Clcf1, Clcn6, Clcn7, Clec16a, Clip3, Clk3,
Clstn3, Cmklr2, Cmtm3, Cnot3, Cntrob, Cog7, Col11a2, Commd4, Cops7b, Coro7, Cpeb3, Cplx1, Cpne1, Cpne3, Cpped1, Cpsf1, Cpsf4, Cpz, Crebrf, Creg1, Creld2, Crlf2, Crtc2, Csad, Csf1,
Csnk1d, Csnk1e, Csnk1g2, Csnk2b, Cst3, Cst5, Ctbp1, Ctbp2, Ctdnep1, Ctsb, Cttn, Ctu2, Cul9, Cwc25, Cxxc1, Cyth1, Cyth2, Dach1, Dapk3, Daxx, Dazap1, Dazl, Dcaf15, Ddrgk1, Ddx27,
Ddx39a, Ddx39b, Ddx41, Ddx49, Ddx50, Ddx51, Ddx56, Dedd, Def8, Dele1, Dennd1a, Dennd4b, Dgat1, Dgka, Dgkd, Dgkq, Dgkz, Dhps, Dhx30, Dhx34, Dlg4, Dlgap4, Dll1, Dnah17, Dnah2,
Dnajc17, Dnm2, Dock6, Dohh, Dot1l, Dph1, Dph7, Dpm2, Dpp7, Dpp9, Drg2, Dtnbp1, Dtx2, Dus1l, Dus3l, Dusp6, Dvl1, Dvl2, Dvl3, Dxo, Dynll2, E2f4, E4f1, Ebag9, Ebf4,
Ebi3, Edc4, Edf1, Eef1d, Ehbp1l1, Ehmt1, Eif2b4, Eif2b5, Eif3g, Ell, Elof1, Elp5, Eme2, Eml3, Engase, Enkd1, Entpd6, Entr1, Entrep3, Eola1, Epc1, Eps15l1, Erbin, Ercc1, Erlin2,
Evl, F7, Faap100, Fads3, Fam149a, Fam193b, Fam219a, Fam72a, Fastk, Fat1, Fbf1, Fbrs, Fbrsl1, Fbxl19, Fbxl20, Fbxl5, Fbxl6, Fbxo46, Fbxw5, Fchsd1, Fcsk, Fdx2, Fes, Fgf3, Fhip2b,
Fhod1, Fiz1, Fkbp2, Fkbp8, Flad1, Flii, Flot1, Fos, Foxj2, Foxk2, Frmd8, Fuca1, Fzr1, Gabrb2, Gak, Gale, Gas6, Gata2, Gata4, Gba2, Gcat, Gcnt3, Gdi1, Gdnf, Gfra3,
Gga1, Gga3, Ggt7, Git1, Gk, Gmeb2, Gmppa, Gmppb, Gns, Golga3, Gpat4, Gpc2, Gpd1l, Gpr137, Gpr20, Gpr37, Gps2, Gpsm1, Gramd1a, Grid1, Gripap1, Grk2, Grtp1, Gsdmd, Gse1,
Gsk3a, Gtf2h4, Gtf3c5, Gtpbp2, Gtpbp6, Guk1, Hadh, Haghl, Haus5, Haus7, Hdac7, Hectd1, Helt, Hgs, Hinfp, Hmg20b, Hmgxb3, Hnrnpd, Hnrnpf, Hnrnpk, Hnrnpl, Homer3, Hps1, Hras, Hs3st6,
Hsd17b12, Hsdl2, Hsf1, Hspa8, Hspbp1, Htra2, Hyal1, Iars2, Id2, Idh3b, Idua, Ifrd2, Ift43, Ighmbp2, Ikbkb, Ikbkg, Il12rb2, Il17rc, Ilf3, Ilkap, Impdh1, Inafm1, Inava, Inf2, Inip,
Inpp5e, Inppl1, Ints1, Ints11, Ints15, Ints3, Ints6, Iqgap1, Irf3, Irf7, Irf9, Irx4, Isy1, Isyna1, Itfg1, Jmjd6, Jph3, Jtb, Kat2a, Kat8, Katnb1, Kcnj11, Kcnq2, Kcnq4, Kctd13,
Kdf1, Kdm2b, Kdm5c, Kdm6b, Kifbp, Kifc3, Klc1, Klc2, Klf4, Klhdc4, Klhl9, Kmt2b, Kmt2c, Kpna1, Kpnb1, Kptn, Krabd3, Kremen2, Kri1, Krit1, Ksr1, Kxd1, Lama5, Lamc1, Lamp2,
Lamtor3, Lemd2, Leng8, Lime1, Lims1, Lmf2, Loxhd1, Lrp12, Lrrc19, Lrrc4b, Lrwd1, Lsm7, Ltap1, Luc7l, Lyg1, Lypla2, Lztr1, Lzts2, Mad2l2, Man1a2, Man2c1, Map2k2, Map2k7, Map3k10, Map3k11,
Map3k14, Map7d1, Mapk1, Mapk11, Mapk8ip3, Marchf9, Mark2, Mark3, Mark4, Mast2, Mbd1, Mbd3, Mbd5, Mboat7, Mcrip1, Mcrip2, Meaf6, Med15, Med24, Med9, Mef2b, Meis2, Men1, Mettl22, Mettl26,
Mfsd12, Mgat3, Mgat5b, Mib2, Micall2, Mier2, Miga2, Miip, Mink1, Mlkl, Mllt1, Mmgt1, Mms19, Mmut, Mob2, Mob3c, Mogs, Mov10, Mpp2, Mprip, Mrgbp, Mrgprf, Mrnip, Mroh1, Mrpl12,
Mrpl14, Mrpl28, Mrpl38, Mrpl52, Mrtfa, Mta1, Mta3, Mtch1, Mtdh, Mterf2, Mtg1, Mtx1, Mus81, Mutyh, Mvd, Mxd3, Mylk, Myo9b, Mypop, Mzf1, Naa10, Naa60, Nacad, Nadk, Nadsyn1,
Narf, Nat9, Naxd, Ncaph2, Nckap5l, Ncln, Ncoa4, Ndor1, Ndufa11, Ndufa13, Ndufb8, Ndufs1, Ndufs7, Ndufv1, Nelfa, Nelfb, Nelfcd, Nelfe, Net1, Neurl4, Neurod2, Nfatc4, Nfkb2, Nfkbid, Nhsl3,
Nipa1, Noc4l, Nol12, Nosip, Nova2, Npepl1, Nphp4, Nprl2, Nprl3, Nptx1, Nr2e1, Nrep, Nrf1, Nsd1, Nsmf, Nsun5, Nt5c, Nt5dc1, Nubp2, Nup188, Nutf2, Nutf2-ps1, Nynrin, Oaz1, Odf2,
Ogfr, Olfm2, Orc4, Osbpl2, Otub1, Otud5, Oxct1, P3h1, Pacs2, Pafah1b1, Pafah1b2, Pak1, Pank4, Parp10, Paxx, Pbx3, Pcbp4, Pcca, Pced1a, Pcgf1, Pcgf2, Pcnx3, Pcyox1, Pdcd1, Pde9a,
Pdlim3, Pelp1, Pex19, Pfdn6, Pfkl, Pgam5, Pgrmc1, Pgs1, Pheta1, Phf1, Phf3, Phkg2, Phrf1, Phyhd1, Pi4k2a, Pi4kb, Pick1, Pidd1, Piezo1, Pigk, Pigq, Pih1d1, Pim3, Pip4p1, Pip5k1c,
Pisd, Pitpnm1, Pitpnm2, Pja2, Pkn3, Plcb3, Plcg1, Pld2, Plekhb1, Plekhg2, Plekhm2, Plekhn1, Plod3, Plpp2, Plppr2, Plppr3, Pltp, Plxnb2, Pmf1, Pml, Pmpca, Pnkp, Pnpla6, Podxl, Pofut2,
Pold1, Pole, Pole4, Polg, Polm, Polr2a, Polr2h, Polrmt, Pomgnt1, Ppard, Ppm1a, Ppp1r12c, Ppp1r14b, Ppp1r35, Ppp1r37, Ppp1r9b, Ppp2r2d, Ppp2r3a, Ppp2r5b, Ppp2r5c, Ppp6r1, Ppp6r2, Pqbp1, Prcc, Prdm15,
Prickle3, Prkaca, Prkd2, Prkrip1, Prmt1, Prpf31, Prr14, Prr5, Ptbp1, Ptcd1, Ptdss2, Ptgis, Ptov1, Ptpa, Ptpn23, Ptprg, Ptprr, Pus1, Pusl1, Pxmp2, Pxn, Qtrt1, R3hdm4, Rab11b, Rab24,
Rab4b, Rabep2, Rabggta, Rabl6, Raf1, Ralgds, Raly, Ranbp3, Rap1gap, Rassf1, Rbck1, Rbm10, Rbm19, Rbm34, Rbm4, Rbm42, Rbm6, Rce1, Rcor3, Rec8, Reep5, Rela, Rell2, Rev1, Rex1bd,
Rexo1, Rfng, Rfx7, Rfxank, Rgn, Rhbdd3, Rhbdf1, Rhbdf2, Rhoc, Rhot2, Rhpn1, Rin1, Ring1, Ripor1, Rmi1, Rnasek, Rnf114, Rnf126, Rnf166, Rnf167, Rnf207, Rnf208, Rnf212, Rnf215, Rnf220,
Rnf41, Rnps1, Ror1, Rpl18, Rps19, Rps19bp1, Rps6kb2, Rps9, Rrp1, Rrp8, Rsad1, Rtel1, Rtl8a, Rtl8b, Rtl8c, Rtn3, Rtn4, Rubcn, Rusc2, S100a2, Sac3d1, Safb, Safb2, Samd4b, Sap30bp,
Sarnp, Sart1, Sbf1, Sbno2, Sc5d, Scaf4, Scamp4, Scly, Scn4b, Sco2, Scp2, Scrib, Scrt1, Scube3, Sdk2, Sdr39u1, Secisbp2l, Senp7, Serinc1, Setdb1, Sf1, Sf3a2, Sfi1, Sfswap, Sgsm2,
Sgsm3, Sgta, Sh2b2, Sh3bgrl, Sh3bp1, Sh3gl1, Sharpin, Shb, Shfl, Shoc2, Shox2, Sin3b, Sipa1, Sirt6, Sirt7, Sit1, Skic2, Skil, Slc12a7, Slc17a7, Slc19a1, Slc25a28, Slc25a37, Slc25a39, Slc26a6,
Slc29a4, Slc2a6, Slc30a1, Slc30a9, Slc34a3, Slc35h1, Slc39a13, Slc44a2, Slc4a2, Slc66a1, Slc66a2, Slc68a1, Slc6a8, Slc72a1, Slc75a1, Smad2, Smg5, Smg9, Smim17, Smpd2, Smpd4, Smtn, Snap29, Snap47, Snapc4,
Snn, Snrpa, Snx2, Sp3, Spaca6, Spata31, Spg7, Sphk1, Spindoc, Spmip5, Spout1, Sppl2b, Spry2, Src, Srcin1, Srgap2, Srpk2, Srrm2, Srrt, Srsf4, Ssbp4, Ssna1, St8sia5, Stard3, Stau2,
Stk11, Stk11ip, Stk25, Strn4, Stum, Stx18, Stx1a, Stx4a, Stx5a, Sucla2, Suclg2, Supt5, Svopl, Sympk, Syndig1l, Syne1, Syngr3, Sypl1, Syvn1, Taf10, Taf1c, Taok2, Tapbp, Tatdn2, Tax1bp1,
Taz, Tbc1d10a, Tbc1d10b, Tbc1d20, Tbc1d22b, Tbcb, Tbcd, Tbkbp1, Tbrg1, Tbrg4, Tcaf2, Tcea2, Tcf25, Tcf3, Tcirg1, Tcof1, Telo2, Tent4a, Tepsin, Tesk1, Tfdp1, Tfeb, Tfpt, Thbs3, Thoc6,
Thop1, Timm44, Tjap1, Tlcd3b, Tm9sf2, Tmbim6, Tmem132a, Tmem150a, Tmem161a, Tmem214, Tmem222, Tmem234, Tmem245, Tmem256, Tmem259, Tmem39b, Tmem59, Tmem63b, Tmem63c, Tmem81, Tmem86b, Tmem94, Tmub1, Tmx4, Tnfrsf14,
Tnip2, Tnk2, Tob1, Tpd52l2, Tpra1, Tpt1, Trabd, Traf1, Traf2, Tram1l1, Trim11, Trim13, Trim27, Trim28, Trim3, Trim34a, Trim34b, Trim6, Trim62, Trip10, Trmt1, Trmt2a, Trmt61a, Trmu, Trp53i13,
Trpc4, Trpc4ap, Trps1, Tsc22d4, Tsen54, Tshz3, Tspyl1, Tssc4, Ttll4, Tubb3, Tubgcp2, Tubgcp6, Tvp23a, Tyk2, U2af1, U2af1l4, U2af2, Uba2, Ubald1, Ubap1, Ubap2l, Ubb, Ube2d3, Ube2j2, Ube2k,
Ubqln4, Ubxn1, Uckl1, Ufd1, Uimc1, Unc119, Unk, Upf1, Uprt, Uqcrc2, Urgcp, Use1, Usf1, Usf2, Usp20, Usp21, Usp35, Usp39, Usp9x, Ust, Virma, Vopp1, Vps16, Vps28, Vps35,
Vps37c, Vps4a, Vps9d1, Vstm2b, Washc5, Wdr13, Wdr45, Wdr45b, Wdr54, Wdr59, Whamm, Whr1, Wiz, Wrap73, Wrnip1, Wwp2, Xab2, Xkr7, Xpo1, Xrcc3, Yaf2, Yju2b, Zbtb18, Zbtb4, Zbtb48,
Zbtb7a, Zc3h18, Zc3h3, Zdhhc16, Zdhhc8, Zfand2b, Zfhx2, Zfp110, Zfp276, Zfp316, Zfp335, Zfp369, Zfp414, Zfp511, Zfp512b, Zfp513, Zfp516, Zfp523, Zfp579, Zfp598, Zfp653, Zfp672, Zfp692, Zfp740, Zfp787,
Zfp821, Zfyve27, Zgpat, Zkscan14, Zmiz2, Zmym1, Zmynd19, Znhit1, Znrf1, Zswim4, Zzef1
